# Branched-chain alpha-ketoacid dehydrogenase complex (BCKDC)

Organism: Drosophila melanogaster
Source: FlyBase gene groups

Members (4):
- Dbct (Dihydrolipoamide branched chain transacylase E2)
- BckdhB (Branched chain keto acid dehydrogenase E1 subunit beta)
- BckdhA (Branched chain keto acid dehydrogenase E1 subunit alpha)
- Dld

Identifier: FBgg0001928
Parent terms: subgroup of Mitochondrial alpha-ketoacid dehydrogenase complexes (MKDC)
